BPC6 binding targets
Arabidopsis thaliana, Plant Cistrome DAP-seq (O'Malley et al. 2016)

Family: BBRBPC
Product: basic pentacysteine 6
GEO sample: GSM1925150
Assay: DAP-seq on native, methylated leaf genomic DNA
Peaks: 254
Target rule: peak summit from 1,000 bp upstream to 200 bp downstream of the gene start

Genes with a peak near their start (156):
AT1G33360, AT1G16860, AT5G13100, AT3G56880, AT1G04650, AT5G65445, ATL5, GATA26, AT5G11850, RR12, AT3G03680, AT3G48185, ZFN3, AT2G20270, SQN, AT3G55780, ATML1, AT3G51390, DEK1, NAC067, AT5G11700, AT1G69360, AT1G55680, AT5G10340, ARF8,
B160, AT5G43560, AT1G20670, IQD5, ARV1, AT1G76810, MOR1, DHS1, DAF1, AT4G39900, SERK2, AT2G32560, SEP2, MKK6, AT5G02830, AT1G12120, FAF3, AT5G25757, RABA5d, MYB23, AT5G16520, AT1G16858, AT1G19980, AT3G60200, AT3G48120,
AT1G33350, PC-MYB1, AT1G68200, RPK2, AT4G28840, PAO2, AT3G57062, ANL2, AT2G32710, PIP2;8, CRN, AT1G72410, MAGO, GPAT6, AT2G45530, UBP17, GIF2, AT1G19970, AT3G12955, AT3G12950, MRLK, GBF2, AT1G31850, AT2G45161, PEX4,
LCL1, AT1G26920, AT3G52240, AT5G56590, SPI, AT1G63480, CSLA02, AT1G12500, GL2, SDG16, AT5G46190, HB16, AT1G53250, AT2G01023, AT5G20500, XIK, SWEET10, AT3G52250, AT3G55960, AT1G28281, AT2G40990, SK21, AT3G22421, AT5G15080, AT2G45520,
AT1G55840, AT3G57060, AT2G40802, REV1, AT5G24610, XPO1A, CTR1, AT3G62220, AT2G01010, AT5G55040, BON3, CLASP, CYP71B12, AT5G48610, AT1G28280, AT5G24480, AT3G06760, HAM1, AT2G43018, AT5G24490, AT1G01725, AT5G61120, AT2G30740, AT2G17525, FUS3,
AT4G39270, AT1G11990, PHOT2, MYB94, TPL, EB1B, SMP1, BIN2, BPC1, AT2G18090, MYB88, AT1G63100, EOL2, AT3G09100, AT1G01730, ZFP2, AT1G01150, PIL1, AT1G32700, LUG, POLH, AGL8, mMDH1, AT4G32290, AT3G30580,
EEL, IDD4, GDPD4, AT3G05858, OBP3, IGPD
